# mannosyl-oligosaccharide 1,2-alpha-mannosidase activity

Organism: Homo sapiens
Source: Harmonizome dataset GO Molecular Function Annotations 2025
Set type: molecular function
Association: gene-molecular function associations from curated gene annotations
Measurement: association by literature curation

Catalysis of the hydrolysis of the terminal (1->2)-linked alpha-D-mannose residues in the oligo-mannose oligosaccharide Man(9)(GlcNAc)(2). (Gene Ontology, GO_0004571)

Genes (7):
EDEM1, EDEM2, EDEM3, MAN1A1, MAN1A2, MAN1B1, MAN1C1

Link: http://amigo.geneontology.org/amigo/term/GO:0004571
